# bdnf

Organism: Homo sapiens
Source: Harmonizome dataset GeneRIF Biological Term Annotations
Set type: biological term
Association: gene-biological term associations from literature-supported statements describing functions of genes
Measurement: association by literature curation

brain-derived neurotrophic factor. The protein encoded by this gene is a member of the nerve growth factor family. It is induced by cortical neurons, and is necessary for survival of striatal neurons in the brain. Expression of this gene is reduced in both Alzheimer's and Huntington disease patients. This gene may play a role in the regulation of stress response and in the biology of mood disorders. Multiple transcript variants encoding distinct isoforms have been described for this gene. [provided by RefSeq, Jan 2009] (NCBI Entrez Gene Database, 627)

Genes (124):
ADORA2A, ADRA2A, AKT1, ALDH2, APOE, BDNF, CALCA, CAMK1, CARF, CCL5, CD40, CHRNA5, CHUK, CLDN5, CNR1, CNTF, COMT, CREB1, CREM, CRHR1, DCX, DNAJB2, DRD2, DRD3, DTNBP1,
DYRK1A, EGFR, ERVW-1, FAIM2, FGF2, FOXO3, FTO, GABRA1, GABRA2, GAD1, GCG, GDNF, GHRL, GNPDA2, GSK3B, H4C16, HAP1, HK2, HMOX1, HTR1A, HTR2A, HTT, IFNA1, IGF1, IGF2,
IL2, IL6, ITGB5, KITLG, LEP, LGALS1, LIN7A, LIN7B, LIN7C, LRRK2, MAF, MAP2K1, MAPK8IP3, MC4R, MECP2, MIR16-1, MIR206, MIR22, MIR26A1, MIR26B, MIR30A, MMP9, MTCH2, MTHFR, NCAM1,
NEGR1, NGF, NGFR, NOS3, NPY, NR4A2, NRG1, NSFL1C, NTF3, NTF4, NTRK1, NTRK2, NTRK3, OPRM1, PARD6A, PDGFA, PIK3CA, POU4F3, PPBP, PPP1R1B, PRODH, RAC1, RACK1, RAI1, RCOR1,
REST, RHOA, S100B, SEC16B, SH2B1, SHH, SLC6A3, SLC6A4, SORL1, SORT1, ST8SIA1, STAT3, TGFB1, TGFB2, TGM1, TH, TMEM18, TNFSF11, TRPC3, TSN, VCAM1, VEGFA, VGF, WT1
